# component 17 iModulon

Organism: Staphylococcus aureus USA300
Source: iModulonDB, dataset staph_precise
Method: independent component analysis of an RNA expression compendium

Member genes:
- LAC_H_02703: LAC_H_02703
- pbpC (USA300HOU_RS00160): PBP2a family beta-lactam-resistant peptidoglycan transpeptidase MecA [Cell wall/membrane/envelope biogenesis]
- blaR (USA300HOU_RS00165): beta-lactam sensor/signal transducer MecR1 [Defense mechanisms]
- hsdR (USA300HOU_RS00170): type I restriction endonuclease [Defense mechanisms]
- spA (USA300HOU_RS00580): peptidoglycan-binding protein LysM [Cell wall/membrane/envelope biogenesis]
- USA300HOU_RS00780: hypothetical protein
- ldH (USA300HOU_RS01245): L-lactate dehydrogenase [Energy production and conversion]
- lytM (USA300HOU_RS01445): glycyl-glycine endopeptidase LytM [Cell wall/membrane/envelope biogenesis]
- USA300HOU_RS05145: hypothetical protein
- ilvA (USA300HOU_RS07355): serine/threonine dehydratase [Amino acid transport and metabolism]
- alD (USA300HOU_RS07360): alanine dehydrogenase [Amino acid transport and metabolism]
- USA300HOU_RS07825: hypothetical protein
- USA300HOU_RS09540: calcium-binding protein [Function unknown]
- USA300HOU_RS09555: hypothetical protein
- USA300HOU_RS10770: MBL fold metallo-hydrolase [Function unknown]
- USA300HOU_RS10955: delta-hemolysin
- USA300HOU_RS13065: hypothetical protein
- USA300HOU_RS14730: replication initiator protein A [Function unknown]
- USA300HOU_RS14735: hypothetical protein
- cadD (USA300HOU_RS14745): cadmium resistance transporter CadD [Inorganic ion transport and metabolism]
- cadX (USA300HOU_RS14750): transcriptional regulator [Transcription]
- USA300HOU_RS14755: NADPH:quinone reductase
- USA300HOU_RS14760: MarR family transcriptional regulator [Transcription]
- blaZ (USA300HOU_RS14765): penicillin-hydrolyzing class A beta-lactamase BlaZ [Defense mechanisms]
- USA300HOU_RS14770: beta-lactam sensor/signal transducer BlaR1 [Defense mechanisms]
- copY (USA300HOU_RS14775): penicillinase repressor BlaI [Transcription]
- USA300HOU_RS14780: recombinase family protein [Replication, recombination and repair]
- USA300HOU_RS14785: hypothetical protein
- USA300HOU_RS14790: IS6-like element IS257 family transposase [Replication, recombination and repair]
- neO (USA300HOU_RS14800): aminoglycoside O-phosphotransferase APH(3')-IIIa [Translation, ribosomal structure and biogenesis]
- yyaR (USA300HOU_RS14805): streptothricin N-acetyltransferase Sat4 [Function unknown]
- USA300HOU_RS14820: IS6 family transposase [Replication, recombination and repair]
- uppP (USA300HOU_RS14825): hypothetical protein [Defense mechanisms]
- bcrB (USA300HOU_RS14830): ABC transporter permease [Inorganic ion transport and metabolism]
- bcrA (USA300HOU_RS14835): ABC transporter ATP-binding protein [Defense mechanisms]
- USA300HOU_RS14840: hypothetical protein
- graR (USA300HOU_RS14850): response regulator transcription factor [Signal transduction mechanisms]
- USA300HOU_RS14855: IS6 family transposase [Replication, recombination and repair]
- USA300HOU_RS14860: ABC-F type ribosomal protection protein Msr(A) [Function unknown]
- USA300HOU_RS14865: Mph(C) family macrolide 2'-phosphotransferase [Function unknown]
- USA300HOU_RS14870: recombinase family protein [Replication, recombination and repair]
- USA300HOU_RS14875: hypothetical protein
- ydcG (USA300HOU_RS14880): transcriptional regulator [Transcription]
- USA300HOU_RS14885: DUF536 domain-containing protein
- USA300HOU_RS15185: pathogenicity island protein
- USA300HOU_RS15640: replication protein
- USA300HOU_RS15650: transcriptional regulator
- USA300HOU_RS15655: hypothetical protein
- USA300HOU_RS15660: adenylyltransferase

Category: Uncharacterized
